Organism: Homo sapiens
Source: Alliance of Genome Resources disease annotations
Evidence codes: IAGP association of genotype and phenotype; IEA electronic annotation

Associated genes (1):
- SNRNP200 (small nuclear ribonucleoprotein U5 subunit 200): implicated via orthology, IEA based on BRR2 (Sce), snrp-200 (Cel) | implicated, IAGP

Disease: retinitis pigmentosa 33
A retinitis pigmentosa that has material basis in mutation in the SNRNP200 gene on chromosome 2q11.
Identifier: DOID:0110366
Synonyms: RP33; SNRNP200-RELATED CONDITION; SNRNP200-RELATED DISORDERS; SNRNP200-RELATED DOMINANT RETINOPATHY
Parent terms: is a autosomal dominant disease; is a retinitis pigmentosa
